Transcription factor: TGA4 (AT5G10030)
Species: Arabidopsis thaliana
Database: AGRIS AtRegNet

Unconfirmed direct targets, PMID 23825216 (1):
HAK5
